Organism: Rattus norvegicus
Source: Reactome, Enrichment Map gene sets
Note: members projected from human orthologs

Genes (47):
AC109542.1, Actb, Baz1b, Ddx21, Dek, ENSRNOG00000062927, ENSRNOG00000066901, Ep300, Ercc6, Gsk3b, H2ab2, H2ac10, H2ac18, H2ac4, H2aj, H2ax, H2az2, H2bc1, H2bc12, H2bc27, H3c15, H3f3b, H4c1, Hist1h2bc, Hist1h2bo,
Hist1h2bq, Kat2a, Kat2b, LOC120098305, Mybbp1a, Myo1c, Polr1a, Polr1b, Polr1c, Polr1e, Polr1f, Polr1g, Polr1h, Polr2e, Polr2f, Sf3b1, Smarca5, Taf1a, Taf1b, Taf1c, Taf1d, Tbp

Pathway: Positive epigenetic regulation of rRNA expression
Identifier: 10186383
